Phenotype: type IV spiral ligament fibrocyte degeneration
Species: Mus musculus
Database: Mouse Genome Informatics, Mammalian Phenotype annotations of single-gene genotypes
Description: degeneration or loss of type IV spiral ligament fibrocytes found in the triangular space inferior to the basilar crest
Identifier: MP:0004490
Parent terms: is a abnormal type IV spiral ligament fibrocytes

Genes whose perturbation gives this phenotype (5):
- Gabrb2 (gamma-aminobutyric acid type A receptor subunit beta 2): Gabrb2<tm1.1Twr>/Gabrb2<tm1.1Twr> PMID:17021187
- Grid1 (glutamate receptor, ionotropic, delta 1): Grid1<tm1Jnz>/Grid1<tm1Jnz> PMID:17438141
- Gabra5 (gamma-aminobutyric acid type A receptor subunit alpha 5): Gabra5<tm1Twr>/Gabra5<tm1Twr> PMID:17021187
- Gabrb3 (GABRB3, gamma-aminobutyric acid type A receptor subunit beta 3): Gabrb3<tm1Geh>/Gabrb3<tm1Geh> PMID:17021187
- Slc4a7 (solute carrier family 4, sodium bicarbonate cotransporter, member 7): Slc4a7<tm1Krtz>/Slc4a7<tm1Krtz> PMID:16181686
